# RNA 2'-phosphatase activity

Organism: Canis lupus familiaris
Source: Gene Ontology annotations
Aspect: molecular function
Evidence codes: IEA electronic annotation

Catalysis of the reaction: H2O + a 3'-end 2'-phospho-ribonucleotide-RNA = a 3'-end ribonucleotide-RNA + phosphate.

Genes annotated directly (1):
- ANGEL2 (angel homolog 2): enables, IEA

Identifier: GO:0160273
Synonyms: Ribonucleic acid 2'-phosphatase activity; RNA 2'-Pase activity
Parent terms: is a phosphatase activity; is a catalytic activity, acting on RNA
